Organism: Rattus norvegicus
Source: Gene Ontology annotations
Aspect: biological process
Evidence codes: IBA biological aspect of ancestor; IDA direct assay; IEA electronic annotation; IEP expression pattern; IMP mutant phenotype; ISO sequence orthology; ISS sequence or structural similarity; TAS traceable author statement

Genes annotated directly (16):
- Akr1c1 (aldo-keto reductase family 1, member C1): acts upstream of or within, ISO
- Akr1c14 (aldo-keto reductase family 1, member C14): involved in, TAS PMID:1714456
- Crh (corticotropin releasing hormone): involved in, IEP PMID:21664419
- Cyp11b1 (cytochrome P450, family 11, subfamily b, polypeptide 1): involved in, TAS PMID:16179417
- Cyp11b3 (cytochrome P450, family 11, subfamily b, polypeptide 3): involved in, IDA PMID:7829497
- Cyp1a1 (cytochrome P450, family 1, subfamily a, polypeptide 1): involved in, IEA; ISO
- Cyp3a2 (cytochrome P450, family 3, subfamily a, polypeptide 2): involved in, IBA; ISO
- Cyp3a9 (cytochrome P450, family 3, subfamily a, polypeptide 9): involved in, IBA; ISO
- Dhcr24 (24-dehydrocholesterol reductase): involved in, IMP PMID:17210742; IEA
- Fabp6 (fatty acid binding protein 6): involved in, IEP PMID:8422242
- G6pc1 (glucose-6-phosphatase catalytic subunit 1): acts upstream of or within, ISO
- Hsd3b1: involved in, IDA PMID:1955079
- Inhba (inhibin subunit beta A): acts upstream of or within, ISO
- Rdh5 (retinol dehydrogenase 5): involved in, IEA; ISO
- Sult2a1 (sulfotransferase family 2A member 1): involved in, IDA PMID:11533040; ISS; ISO
- Sult2b1 (sulfotransferase family 2B member 1): involved in, IEA; ISO

Genes annotated directly: involved in, IEA (7):
Stard5 Srd5a1 Gba2 Srd5a2 Akr1d1 Stard3 Cyp7b1

Genes annotated directly: involved in, IBA (4):
Akr1c8 Cyp2u1 Cyp3a18 Cyp3a23-3a1

Genes annotated directly: involved in, ISO (11):
Cyp2b3, Akr1c3, Akr1c2, Cyp2c6v1l1, LOC134485234, Cyp2e1, Ugt2b34l1, Cyp2c6, Cyp21a1, Cyp2d4, Slc22a19

Genes annotated directly: involved in, ISS; ISO (5):
Rdh16, Cyp17a1, Dhrs4, Cyp1b1, Ugt1a8

Further genes annotated to more specific terms (196):
AABR07021955.1, Aadac, Abca1, Abca5, Abcb11, Abcc1, Abcc2, Abcd3, Abcg1, Acaa1a, Acat2, Acnat2, Acox2, Adm, Afp, Akr1c12, Akr1c12l1, Akr1c13, Akr1c19, Amacr, Angptl3, Aplp2, Apoa1, Apoa2, Apoa4,
Apoa5, Apob, Apoc1, Apoc3, Apoe, Apof, App, Arv1, Atp8b1, Baat, Cacna1h, Calb1, Cat, Cbr1, Cbr1l1, Cbr1l2, Ccdc3, Ces1d, Cftr, Ch25h, Chst10, Cln6, Cln8, Cnpy4, Comt,
Cyp11a1, Cyp11b2, Cyp11b2l1, Cyp19a1, Cyp1a2, Cyp24a1, Cyp27a1, Cyp27b1, Cyp2r1, Cyp39a1, Cyp46a1, Cyp51, Cyp7a1, Cyp8b1, Dapl1, Dhcr7, Dhrs11, Dhrs9, Ebp, Ebpl, Ednrb, Enpp1, Errfi1, Esr1, Fabp1,
Fdft1, Fdps, Fdx1, Fdxr, Fech, Fgf23, Fgfr1, Fgfr4, Fgl1, G6pd, Gba1, Gc, Gpr146, Gulp1, Hmgcr, Hmgcs1, Hnf1a, Hsd11b1, Hsd11b2, Hsd17b1, Hsd17b10, Hsd17b11, Hsd17b12, Hsd17b2, Hsd17b3,
Hsd17b4, Hsd17b6, Hsd17b7, Hsd17b8, Hsd3b2, Hsd3b3, Hsd3b5, Hsd3b7, Hsdl1, Idi1, Il4, Insig1, Insig2, Lbr, Lcat, Ldlr, Lep, Lepr, Lipa, Lipc, Lipe, Lipj, Lipo1, LOC120102490, Lrp1,
Lrp5, Lss, Mecp2, Med1, Msmo1, Mttp, Mvd, Mvk, Npc1, Npc1l1, Npc2, Nr1h3, Nr1h4, Nr3c1, Nr5a2, Nsdhl, Pcsk9, Pctp, Pdgfra, Pex2, Pip4p1, Plekha1, Pmp22, Pmvk, Podn,
Pon1, Rdh8, Sc5d, Scap, Scarb1, Schip1, Scnn1b, Scp2, Sdr42e1, Sdr42e2, Serpina6, Sgpl1, Shh, Slc10a2, Slc27a2, Slc27a5, Smpd1, Soat1, Soat2, Spatc1l, Spp1, Sqle, Srebf1, Star, Stat5b,
Sult1a1, Sult1c3, Sult1e1, Tiparp, Tm7sf2, Tnfsf4, Tsku, Tspo, Ugt1a1, Ugt1a2, Ugt1a3, Ugt1a5, Ugt1a6a, Ugt1a7c, Ugt2a1, Ugt2a3, Ugt2b1, Ugt2b15, Ugt2b35, Ugt2b7, Ywhah

GO term: steroid metabolic process
The chemical reactions and pathways involving steroids, compounds with a 1,2,cyclopentanoperhydrophenanthrene nucleus.
Identifier: GO:0008202
Synonyms: steroid metabolism
Parent terms: is a lipid metabolic process
Child terms with annotated genes: steroid biosynthetic process (80); steroid catabolic process (30); bile acid metabolic process (38); C21-steroid hormone metabolic process (35); androgen metabolic process (31); estrogen metabolic process (39); glucocorticoid metabolic process (21); mineralocorticoid metabolic process (9); sterol metabolic process (115); vitamin D metabolic process (15); brexanolone metabolic process (2)
